Organism: Homo sapiens
Source: ChIP-Atlas target genes
Method: ChIP-seq peaks within 1 kb of the transcription start site, averaged over public experiments; at most 1,000 genes are listed

Genes ranked by mean peak score (17):
- MTRNR2L2 (MT-RNR2 like 2 (pseudogene))
- MTRNR2L8 (MT-RNR2 like 8 (pseudogene))
- MTRNR2L9 (MT-RNR2 like 9 (pseudogene))
- RGPD2 (RANBP2 like and GRIP domain containing 2)
- RGPD1 (RANBP2 like and GRIP domain containing 1)
- POLR2J3 (RNA polymerase II subunit J3)
- RAE1 (ribonucleic acid export 1)
- PASD1 (PAS domain containing repressor 1)
- PRRT1 (proline rich transmembrane protein 1)
- CST6 (cystatin E/M)
- GPM6A (glycoprotein M6A)
- MAX (MYC associated transcriptional regulator X)
- MTRNR2L10 (MT-RNR2 like 10 (pseudogene))
- S1PR4 (sphingosine-1-phosphate receptor 4)
- CDKN1B (cyclin dependent kinase inhibitor 1B)
- FOS (Fos proto-oncogene, AP-1 transcription factor subunit)
- CX3CR1 (C-X3-C motif chemokine receptor 1)

Factor: CDK2 (cyclin dependent kinase 2)
